microRNA set: eukaryotic initiation factor 4G binding (GO:0031370)
Species: Mus musculus
Database: miEAA, GO Annotations indirect mature

microRNAs (7):
mmu-miR-467f mmu-miR-466q mmu-miR-362-3p mmu-miR-669c-3p mmu-miR-329-3p mmu-miR-466f-3p mmu-miR-7a-5p
